Organism: Homo sapiens
Source: Harmonizome dataset GeneRIF Biological Term Annotations
Set type: biological term
Association: gene-biological term associations from literature-supported statements describing functions of genes
Measurement: association by literature curation

Genes (9):
- COL6A3 (collagen type VI alpha 3 chain)
- CDH2 (cadherin 2)
- CRP (C-reactive protein)
- BDNF (brain derived neurotrophic factor)
- SATB1 (SATB homeobox 1)
- NPPB (natriuretic peptide B)
- DROSHA (drosha ribonuclease III)
- RHD (Rh blood group D antigen)
- KLK3 (kallikrein related peptidase 3)

Set: cut
